Phenotype: DNA synthesis variant
Species: Caenorhabditis elegans
Database: WormBase phenotype annotations
Description: Variations in the processes involving the production of new DNA strands compared to control.
Identifier: WBPhenotype:0000433
Parent terms: is a DNA metabolism variant
Child terms with annotated genes: endoreduplication variant (2)

Genes whose perturbation gives this phenotype (5):
- lig-1 (DNA ligase 1): (RNAi) WBPaper00050585
- dlc-1 (Dynein light chain 1, cytoplasmic): (RNAi) WBPaper00035192
- cul-4 (Cullin-4): (RNAi) WBPaper00005912
- cdt-1 (CDT1 Geminin-binding domain-containing protein): (RNAi) WBPaper00035201; (RNAi) WBPaper00005912
- unc-85 (putative histone chaperone asf-1): (allele) WBPaper00031891

Further genes annotated to more specific terms (2):
cdc-25.1, cye-1
